# Leukocytoclastic Vasculitis

Organism: Homo sapiens
Source: Harmonizome dataset DisGeNET Gene-Disease Associations
Set type: disease
Association: gene-disease associations curated from genetic association studies
Measurement: genetic association by data aggregation from genome-wide association and other genetic association studies

Genes (11):
FCGR2B, CX3CL1, CFI, CX3CR1, FCGR2A, VWF, GNLY, ALK, FCGR2C, EML4, CYP19A1

Link: https://www.disgenet.org/browser/0/1/0/C2973529
